# oral cavity carcinoma in situ

Organism: Mus musculus
Source: Alliance of Genome Resources disease annotations
Evidence codes: IEA electronic annotation

An in situ carcinoma of the oral cavity that is located in the epithelium. It is the most common cause of leukoplakia and associated with the development of squamous cell carcinoma.

Associated genes (1):
- Nuf2 (NUF2, NDC80 kinetochore complex component): marker via orthology, IEA based on NUF2 (Hsa)

Identifier: DOID:0050610
Parent terms: is a head and neck carcinoma; is a mouth disease; is a oral cavity cancer; is a in situ carcinoma
